Factor: ZNF791 (zinc finger protein 791)
Species: Homo sapiens
Database: GTRD 20.06
Method: at least one ChIP-seq meta-cluster of the factor in the promoter, -1000 to +100 bp from the transcription start site

Bound genes (77):
- ABHD17A (abhydrolase domain containing 17A, depalmitoylase)
- AC005393.1
- AC135457.1
- ADA (adenosine deaminase)
- AL022334.2
- BRWD1 (bromodomain and WD repeat domain containing 1)
- CCN1 (cellular communication network factor 1)
- CICP12 (capicua transcriptional repressor pseudogene 12)
- CROCCP3 (CROCC pseudogene 3)
- CWC25 (CWC25 spliceosome associated protein)
- CYP1B1-AS1 (CYP1B1 antisense RNA 1)
- CYP2D6 (cytochrome P450 family 2 subfamily D member 6 (gene/pseudogene))
- DAGLB (diacylglycerol lipase beta)
- DAZAP1 (DAZ associated protein 1)
- DVL2 (dishevelled segment polarity protein 2)
- ENSG00000227370
- ENSG00000241057
- ENSG00000244259
- ENSG00000250933
- ENSG00000254929
- ENSG00000255568
- ENSG00000261332
- ENSG00000265883
- ENSG00000266251
- ENSG00000267321
- ENSG00000279220
- ETV4 (ETS variant transcription factor 4)
- EVA1C (eva-1 homolog C)
- FABP5P3 (fatty acid binding protein 5 pseudogene 3)
- FCHO2 (FCH and mu domain containing endocytic adaptor 2)
- FES (FES proto-oncogene, tyrosine kinase)
- FEZ2 (fasciculation and elongation protein zeta 2)
- FOXP2 (forkhead box P2)
- GALNTL5 (polypeptide N-acetylgalactosaminyltransferase like 5)
- GBA1 (glucosylceramidase beta 1)
- GIT2 (GIT ArfGAP 2)
- HAPLN2 (hyaluronan and proteoglycan link protein 2)
- HEBP2 (heme binding protein 2)
- HNRNPMP2 (heterogeneous nuclear ribonucleoprotein M pseudogene 2)
- IGSF21 (immunoglobin superfamily member 21)
- KARS1P1 (lysyl-tRNA synthetase 1 pseudogene 1)
- LBX1-AS1 (LBX1 antisense RNA 1)
- MED21 (mediator complex subunit 21)
- MTO1 (mitochondrial tRNA translation optimization 1)
- NAPSA (napsin A aspartic peptidase)
- NCKAP1L (NCK associated protein 1 like)
- NDUFA6-DT (NDUFA6 divergent transcript)
- NOL6 (nucleolar protein 6)
- NOVA1 (NOVA alternative splicing regulator 1)
- NOVA1-DT (NOVA1 divergent transcript)
- NR2F1-AS1 (NR2F1 regulatory antisense RNA 1)
- OR1X5P (olfactory receptor family 1 subfamily X member 5 pseudogene)
- PCGF3 (polycomb group ring finger 3)
- PRDM6 (PR/SET domain 6)
- RAB11FIP5 (RAB11 family interacting protein 5)
- RN7SL680P (RNA, 7SL, cytoplasmic 680, pseudogene)
- RNA5SP230 (RNA, 5S ribosomal pseudogene 230)
- RND1 (Rho family GTPase 1)
- RNU6-859P (RNA, U6 small nuclear 859, pseudogene)
- RPS20P17 (ribosomal protein S20 pseudogene 17)
- RRN3P1 (RRN3 pseudogene 1)
- SAXO3 (stabilizer of axonemal microtubules 3)
- SDC4 (syndecan 4)
- SDCBP (syndecan binding protein)
- SRFBP1 (serum response factor binding protein 1)
- STAT6 (signal transducer and activator of transcription 6)
- STX17 (syntaxin 17)
- STX4 (syntaxin 4)
- SYF2P2 (SYF2 pre-mRNA splicing factor pseudogene 2)
- TRIM15 (tripartite motif containing 15)
- TSC22D4 (TSC22 domain family member 4)
- TSHZ2 (teashirt zinc finger homeobox 2)
- TTC1 (tetratricopeptide repeat domain 1)
- USF1P1 (upstream transcription factor 1 pseudogene 1)
- WNT8A (Wnt family member 8A)
- Y_RNA
- ZNF827 (zinc finger protein 827)
